Transcription factor: MYF6 (myogenic factor 6)
Species: Homo sapiens
Database: ChEA3 tissue library, colon
Content: genes co-expressed with the factor in samples of this tissue

Co-expressed genes (300):
SERPINE1, GJA4, FBN2, ITGA5, FOXC2, LTBP1, FN1, BNC1, ENG, GLIS1, PXDN, PALM2AKAP2, LRRC32, PDGFB, RP11-412B14.2, SPHK1, ABLIM3, AC004231.7, STEAP1B, PCDHGA12, RAI14, HTR1B, MYF5, CRIM1, ADGRL4,
BMP6, CD59, PEA15, NRG3, DAB2, EHD2, CCN2, NID2, PLXND1, SHC1, HSPG2, BCL6B, TUBB6, ARHGAP31, CYB5R3, ARMCX2, ABI3BP, LTBP2, HYAL2, PEAR1, CDH5, SEMA3G, ROBO4, SRPX2, RHOJ,
COL8A1, GLRB, ECSCR, BCAT1, DKK3, THBS1, ART4, LAMP3, NALCN, TXNDC5, EEF1DP5, GJA1, ATOH8, PDPN, PIEZO2, LAYN, NLGN4Y, KCNIP1, RIPOR1, ZNF521, PCDHGA4, VIM, PLBD2, DIPK2B, MSN,
TEK, FGD5, ANXA5, ERG, SGIP1, SEC14L1, ELK3, CARD6, S1PR1, EFEMP1, NRP1, MCAM, TIPE3, NTN4, DLC1, MYLK2, TNFSF4, GRAPL, PCDHGA2, CLEC14A, MRGPRX4, PECAM1, ASAP1, DNASE1L1, SELENON,
PLSCR4, ECE1, ANKRD1, FKBP1A, AFAP1L1, ESAM, TRAM2, EDN1, LRRC8A, RPL13AP5, CLDN11, COL13A1, ARSJ, FBXL7, ARHGAP24, LDOC1, RPS6KA2, FTH1P15, ADGRF5, FRMD6, CNTNAP1, MMP14, CCBE1, INSYN2B, HMGN2P3,
A4GALT, IL6ST, ANKRD50, SYNPO, IGFBP4, CTD-2233C11.3, NDRG4, DNAJB4, RP11-407A16.1, HCRTR1, BGN, MYOZ2, MAP4K4, GRAP, PCDHGA9, TMEM235, FLT4, BMX, PAPLN, TIMP2, CDH13, FMNL3, MFAP2, AC004837.3, HMGA1P1,
MYCT1, SRP68P1, CCN1, MRPL50P2, LAMA4, SH2B3, RP11-810O3.2, PIP5K1C, PXDC1, COL4A2, SASH1, KLHL4, TGFBR2, TIE1, OTOF, CAV1, CCNA1, HNRNPUP1, GNAI2, P4HA3, TNFAIP1, FAM180A, KDR, TDRD10, SMAD6,
RUSC2, FRMD4A, RAB11FIP5, EPAS1, HEG1, SIRPA, BACE2, MOV10L1, RASIP1, VEPH1, SHE, RP11-1012A1.7, TM6SF1, MAP4, COL4A1, STOM, SULF2, SOX18, GPR4, TBX1, STK32B, NFATC1, FLT1, PLS3, SH3TC1,
TGFB1, UBE2SP1, ALPK3, PCDHGC5, FAM167A, GNG11, ITGB1, RP11-298A10.1, TFPI2, TAL1, FNDC4, SLC39A13, RP11-142C4.5, SLC30A3, LAMC1, PVR, CNN3, RP11-740N7.4, LAMB1, CD93, ADGRF5P2, ITPRIP, SRPX, SHROOM4, LRRC70,
TLR4, LEPR, PRCP, CKAP4, PCDHGC3, COX6A1P2, PDE2A, SLC12A4, BMPR2, HEY1, FZD4, TRPV4, TM4SF18, PPM1F, VEGFC, THSD1, DLGAP4, TMEM255B, PCDHGA11, NID1, TTYH3, ITGAV, GNA12, FILIP1L, VAT1,
HHIP, RELN, SHISA3, KCTD12, GPRC5B, RTL8B, PARVB, TMEM184B, IL1R1, ICAM2, CASP12, DEGS1, CNRIP1, GNA14, ADCY4, LRRC8C, CYTL1, PODXL, SOX17, RTL8C, PCDHGB4, BEND3P2, SH3GL1, CTHRC1, MPDZ,
CD99L2, CREB3L2, FURIN, ARHGEF15, CSGALNACT1, CALCRL, CDYL2, ZYX, RBMY1HP, ZC3H7B, WARS1, PLA2G4C, LAMB2, ARHGAP23, RP11-686D22.3, GIPC3, DCHS1, CCDC188, DOCK4, RBMS1, FST, MEDAG, RBMS2, F2R, MID2
